Organism: Homo sapiens
Source: MSigDB 2026.2.Hs, Human Phenotype Ontology

Members (9):
TET2, ASXL1, DOCK8, CBL, STAT6, RUNX1, KIT, SRSF2, SPINK5

Gene set: HP_ANAPHYLACTIC_SHOCK
Anaphylactic shock. An acute hypersensitivity reaction due to exposure to a previously encountered antigen. [https://orcid.org/0000-0002-0736-9199]
Exact source: HP:0100845
